Organism: Homo sapiens
Source: DisGeNET, all sources
Class: Disease or Syndrome

Score below 0.1, mostly text-mined (13):
- TG (thyroglobulin)
- AMELX (amelogenin X-linked)
- COL1A1 (collagen type I alpha 1 chain)
- COL3A1 (collagen type III alpha 1 chain)
- SLC26A4 (solute carrier family 26 member 4)
- TGFB1 (transforming growth factor beta 1)
- TNF (tumor necrosis factor)
- MLXIP (MLX interacting protein)
- DICER1 (dicer 1, ribonuclease III)
- MYLIP (myosin regulatory light chain interacting protein)
- PELI1 (pellino E3 ubiquitin protein ligase 1)
- PRDM6 (PR/SET domain 6)
- MARCHF8 (membrane associated ring-CH-type finger 8)

Disease: Nontoxic goiter
UMLS: C0221777
